# ASCL3 (achaete-scute family bHLH transcription factor 3)

Organism: Homo sapiens
Source: ChEA3 tissue library, liver
Content: genes co-expressed with the factor in samples of this tissue

Co-expressed genes (300):
RP11-409C19.2, CA10, C11orf16, KRT33B, RP11-85D18.1, RP11-29B11.5, ASNSP6, IFNA13, NIFKP8, MRPS33P3, RP4-717M23.2, CRYGA, RP11-313H3.1, OR4F14P, RP4-667H12.4, RP11-69M1.1, OR5D13, DEFB125, RP1-172N19.4, OR5AR1, RP1-142F18.2, LARP1BP3, NR1H5P, OR4A2P, KRTAP25-1,
RP6-60B16.1, OR5AP2, ZNF734P, CTA-326K9.1, BX682235.1, RP11-758I14.2, CDX4, OR10T1P, OR4D11, RP11-1K3.1, IFNA14, RP11-60C6.6, TSEN2P1, OR2B4P, RP11-296C13.1, VN1R6P, RP11-55C6.1, SPANXN2, DEFB136, OR9R1P, RP11-196G18.1, MRPL42P2, RP11-44N12.4, REG1CP, OR10AK1P,
CTB-161J7.2, RRM2P4, ZNF92P2, RP11-421N10.1, GNPATP, RP11-344G13.2, ARF1P1, KRTAP19-7, RPL32P14, OR7G2, RP11-68D16.2, CTD-2011G17.1, RP5-1158E12.2, RP11-571E6.1, AC112220.2, OR10K1, SETP16, ICE2P2, RP1-107N3.1, RP11-25C15.1, KB-1562D12.3, TRBV8-1, RP11-543F8.3, RP11-536P16.4, RP11-1003J3.1,
RP11-746P2.6, NMD3P2, RP11-822E23.3, PPP1R10P1, ZNF847P, OR5BL1P, CYCSP5, RP11-307N16.7, RP11-14N4.1, ZNF479, RP11-10F11.2, AC011999.1, RP11-312B18.1, MTCO2P4, RP11-10A7.1, RP11-345K9.3, RP11-158C21.2, RP11-1008M1.1, TRAPPC2P2, RP11-185H22.1, DUSP12P1, LYPLA1P2, MRPS18BP2, RP11-28O3.1, RP13-75G22.1,
THAP12P6, RP11-454P7.1, LRRC34P1, OR8A2P, STATH, VN1R8P, RP11-530I17.2, MRPL15P1, TRAV11, RP11-38O14.5, AC092570.3, OR5D3, HSPD1P15, FCRL4, CRYGC, RP11-554D14.5, RP11-37J13.1, RP11-10F11.3, OR3D1P, RFPL4AP5, TIMM17BP1, YR211F11.2, OR4D6, MTND5P33, AHCYP5,
RP11-170L9.1, RP1-302D9.5, ZNF33CP, MOXD2P, RPA2P2, RP11-68D16.1, RP1-298M8.1, RP11-536P16.8, CTD-2336H13.1, RP11-511P7.4, RP11-678G14.6, OR2AQ1P, RP11-665C14.1, TAS2R2, RP11-432M8.3, RP11-420H19.1, RP11-566K19.9, RP11-216M21.9, RP6-127F18.2, KCTD9P6, CTD-2200P10.1, OR6P1, RP11-701B6.1, CTC-535M15.1, CTD-2020P22.1,
IQCJ, OR7E37P, FAM47DP, OR4D9, P2RY10BP, RP11-484D4.3, SYF2P1, OTOP1, TEX28, ABC12-47043100G14.2, AC152010.1, UBE2D3P3, LL0XNC01-221F2.2, OR1N2, AC006130.4, MTCO1P6, TRIM60P13, RP11-218D6.3, DDX43P2, CNN2P12, RP11-680E19.2, RPS6P12, CTD-2342I9.1, RP11-807E13.2, RP11-485O14.1,
CTAGE16P, OR13D1, FAM166AP6, CTC-830E23.1, RP11-763B22.11, PRELID3BP6, TRIM43CP, AMMECR1LP1, AC133551.1, FTH1P6, RP5-891H21.1, MTND4P34, AC009313.2, RP11-119H12.3, RP11-344N17.9, SLC9B1P2, RP11-93L14.1, BSPH1, RP11-304C12.4, OR7E115P, RP1-321E8.4, PCNAP1, RP11-23B7.4, NF1P5, RPL6P9,
OR1A2, GLT6D1, RP11-65E10.1, RP11-7G12.1, GABRQ, GCNT1P5, ARF4P3, RP11-345E19.2, PSMC1P11, CICP26, GEMIN2P2, RP3-455H14.1, RP11-648M2.1, RP11-499P1.1, WDR95P, LINC02914, OR1E3, RP11-576N17.4, RP11-665E10.5, RPL7AP58, ACTL9, PA2G4P2, SPINT4, RAB28P4, IFNWP18,
RP11-346C16.6, TRIM49B, RP11-560B16.5, AC005008.3, DEFB134, EEF1A1P32, SPATA31D2P, TRIM51HP, PRSS54, CTD-2195M18.2, RP11-51E20.1, TACC1P1, AC068831.12, OR7E15P, RP11-517A5.6, KATNBL1P4, DUSP29, HDAC1P2, PGBD4P2, MAGEB6, CTD-3131K8.1, OPALIN, RP11-681L4.2, RP11-114G11.3, IFNWP9,
PSMC1P4, HNRNPA1P26, OR2AS1P, RP3-510O8.3, CRIPTOP4, RP11-572P18.2, TMPRSS11A, ODF4, KYNUP1, POM121L8P, OR9K1P, XTBD1P3, RTP1, PDZPH1P, AC023347.2, RP11-713C19.2, RP11-43A1.1, SLC25A31, PDCL2P1, CTB-52I2.3, GOLGA8EP, TP53TG3F, PDLIM1P2, RP11-510I21.1, CTD-2160D9.1,
RP11-395A23.1, BNIP3P19, ZSWIM2, RP11-407N17.2, RP11-278L15.3, OR5D2P, RP11-162I7.2, BOLA3P4, LYZL4, BOLA2P2, RP11-9G10.1, RP11-424E7.6, RP11-103C3.2, NPM1P32, DDX39AP1, AC087499.5, SLC5A4P1, AC092646.1, MTCYBP19, OR7E116P, ARL6IP1P2, RPSAP5, B4GALNT2P1, MAP3K19, OR2M5
